# hsa-miR-4441

Organism: Homo sapiens
Source: Harmonizome dataset TargetScan Predicted Conserved microRNA Targets
Set type: microRNA
Association: target gene-microRNA associations predicted using conserved miRNA seed sequences
Measurement: association by computational motif search

Genes (295):
GLIS3, TRIP6, PSMD9, ARL17A, JMJD6, NBL1, MYL1, GNL3L, ERCC6L2, LHX6, MICOS10-NBL1, HOXC10, RCC2, FAM120C, CRCT1, DOCK8, TMEM164, ZNF70, HACL2, WNT2B, RAPH1, DPT, ZC2HC1B, P3H3, TBXA2R,
DDN, MEF2D, DTX1, HOXB6, CHRNA2, B3GLCT, CCNP, FLOT1, PTCH2, PRRT2, CFAP57, NR4A2, ZNRF1, ANXA6, TPBGL, MAP1A, LAMTOR1, PKNOX2, CSNK1D, E2F2, SSBP2, PCBP2, GPR61, PGPEP1, ST8SIA2,
ATXN7L2, IFFO2, NLGN3, ALX4, ZBTB4, RTN4R, APBA2, CERS2, CAMK1, NGEF, PLCB3, ATOH8, RAP1GAP2, RHOQ, ADAMTS10, KMT2A, CHORDC1, SEMA4F, BCORL1, PRR9, NR1D2, PAPOLB, C5orf63, MYCL, PCDH1,
HDAC5, ARHGAP44, SEC14L2, PIP4P1, TGOLN2, RUNX1T1, STRN4, GPATCH4, KLK10, FOXJ3, AGO1, CHST11, PAX8, MTSS1, MEF2A, ACVRL1, EI24, SLC30A7, ASF1A, CBX5, IRF6, RAB15, LIMK2, DLST, SMG6,
RAPGEF1, ABHD4, RNF157, RERE, LAMP5, QKI, ARFIP2, PTPN11, DIXDC1, PADI2, TEAD3, OTUD5, NFAT5, SSH2, FBXO27, SLC6A17, PCSK9, GRAMD2A, CYYR1, ARSB, SH3GLB1, FOXO4, WDR82, CCL11, SOX7,
PTPRT, DUSP7, RAB11B, RBMS1, RGS9BP, CDK2AP2, HES2, DCAF8, ANKRD50, CCL22, ZNF654, DMWD, ZNFX1, SMPDL3B, TMEM201, IL36RN, FAXC, SUSD6, CDK12, MAPKBP1, ISL2, PPP2R1A, CSNK2A1, ACACA, HAS3,
RTKN, NUDCD3, KDM5C, WTAP, SLC30A4, KIRREL1, TMEM9, MAPK1IP1L, BSPRY, FOXP4, CTXN1, LRRC59, PPP2R5D, KMT2D, SELENOW, SELENON, TCEANC2, PRR15L, FOSL2, NRM, SOBP, ACADSB, ITM2C, PRICKLE1, SEPTIN3,
KCNQ3, NHLH1, SLC22A17, CLIP3, FAM53B, ANKH, TBC1D25, WNT3A, NRXN2, SLC2A13, PLXDC1, AMIGO3, TMOD1, DEDD, ITGB3, ADAP2, HNRNPDL, CCND3, GIPC1, NR2C2AP, ATXN7L3, XKR8, MVB12B, SLC35D1, HABP2,
KLF12, PDLIM5, PKLR, NCDN, MMP19, ATOSB, GALNT16, NOVA2, B3GNT7, SOCS3, MARK2, FBXO46, IRF1, SUFU, RORC, NMUR1, NUMBL, CBX2, FOXRED2, TLK2, CYGB, PDPK1, FGFR1, PCIF1, FKBP8,
DOK4, RETREG2, GIGYF1, RAPGEFL1, SMG5, PICK1, AKT3, PSD3, SNX11, THTPA, UBFD1, GANC, LZTS3, ANKRD52, SLC17A5, ELFN2, MBNL1, SLC7A6, SLC27A4, CLTC, IGF2BP1, RAB3B, MEX3A, ADGRL1, C11orf16,
DCC, NSD1, PHC1, STK16, MMP24, MLEC, CDH24, ZBTB34, CDC42SE1, SPOCK2, KRT80, LINC03040, TBC1D13, ESRRG, EPOP, NEURL1B, RHOF, SEMA5A, ZDHHC3, SRL, MLLT6, SHANK3, TNRC6C, EFR3B, C11orf87,
LRATD1, BMF, TBC1D30, CNP, CRTAP, ARC, ABL2, SCUBE3, MAP3K13, VASH1, SRCIN1, ZDHHC8, C6orf89, CHTF8, EPB41L1, ASPNAT, KCNA1, TP53INP2, CHST3, SHROOM4

Link: http://www.targetscan.org/cgi-bin/targetscan/vert_70/targetscan.cgi?mirg=hsa-miR-4441
